# Brugada syndrome 8

Organism: Rattus norvegicus
Source: Rat Genome Database disease ontology annotations
Evidence codes: ISO sequence orthology

A Brugada syndrome that has material basis in heterozygous mutation in the HCN4 gene on chromosome 15q24.

Genes annotated directly (2):
- Hcn1 (hyperpolarization-activated cyclic nucleotide-gated potassium channel 1): ISO from ClinVar PMID:25741868
- Hcn4 (hyperpolarization activated cyclic nucleotide-gated potassium channel 4): ISO from CTD; ISO from OMIM; ISO from ClinVar PMID:12750403

Identifier: DOID:0110225
Synonyms: BRGDA8
Parent terms: is a Brugada syndrome
